Organism: Homo sapiens
Source: Enrichr library Jensen COMPARTMENTS
Set type: proteins located in a subcellular compartment
Resource: http://compartments.jensenlab.org/

Genes (28):
DNAH1, FNDC3A, FOXJ1, HYDIN, MAP1B, NAT14, PACRG, PHF20, RNY3, RSPH1, RSPH3, RSPH4A, RSPH6A, RSPH9, SASS6, SERPINE2, SOX5, SPAG16, SPAG17, SPAG6, SRY, TCP1, TUBD1, TUBGCP4, TUBGCP5,
TUBGCP6, TWIST1, WDTC1

Gene list: Axonemal central apparatus
